trans, trans-farnesyl diphosphate biosynthetic process
Saccharomyces cerevisiae S288C, Gene Ontology annotations

The chemical reactions and pathways resulting in the formation of 2-trans,6-trans-farnesyl diphosphate from prenyl diphosphate.

Identifier: GO:0045337
Synonyms: farnesyl diphosphate anabolism; farnesyl diphosphate biosynthesis; farnesyl diphosphate formation; farnesyl diphosphate synthesis
Parent terms: is a phospholipid biosynthetic process; is a terpenoid biosynthetic process; is a farnesyl diphosphate metabolic process; is a dimethylallyl diphosphate metabolic process
Aspect: biological process
Evidence codes: IBA biological aspect of ancestor; IDA direct assay; IEA electronic annotation; RCA reviewed computational analysis

Genes annotated directly (3):
- BTS1 (farnesyltranstransferase): involved in, IEA
- ERG20 (bifunctional (2E,6E)-farnesyl diphosphate synthase/dimethylallyltranstransferase): involved in, IDA PMID:2681213; IBA; IEA; RCA
- IDI1 (isopentenyl-diphosphate delta-isomerase IDI1): involved in, IDA PMID:7858969; RCA
